positive regulation of leukocyte mediated cytotoxicity
Homo sapiens, Harmonizome dataset GO Biological Process Annotations 2023

Any process that activates or increases the frequency, rate or extent of leukocyte mediated cytotoxicity. (Gene Ontology, GO_0001912)

Link: http://amigo.geneontology.org/amigo/term/GO_0001912
Set type: biological process
Association: gene-biological process associations from curated gene annotations
Measurement: association by literature curation

Genes (52):
- IL12B (interleukin 12B)
- IL23R (interleukin 23 receptor)
- CYRIB (CYFIP related Rac1 interactor B)
- KLRC3 (killer cell lectin like receptor C3)
- NCR3 (natural cytotoxicity triggering receptor 3)
- ITGAM (integrin subunit alpha M)
- CD160 (CD160 molecule)
- HLA-B (major histocompatibility complex, class I, B)
- IL12RB1 (interleukin 12 receptor subunit beta 1)
- CD1C (CD1c molecule)
- HFE (homeostatic iron regulator)
- RAET1G (retinoic acid early transcript 1G)
- MICB (MHC class I polypeptide-related sequence B)
- CD226 (CD226 molecule)
- SPI1 (Spi-1 proto-oncogene)
- SLAMF6 (SLAM family member 6)
- HLA-DRA (major histocompatibility complex, class II, DR alpha)
- LAMP1 (lysosome associated membrane protein 1)
- FADD (Fas associated via death domain)
- CD1A (CD1a molecule)
- HLA-A (major histocompatibility complex, class I, A)
- KLRC2 (killer cell lectin like receptor C2)
- STX7 (syntaxin 7)
- HLA-C (major histocompatibility complex, class I, C)
- UXT (ubiquitously expressed prefoldin like chaperone)
- TYROBP (transmembrane immune signaling adaptor TYROBP)
- CRTAM (cytotoxic and regulatory T cell molecule)
- RASGRP1 (RAS guanyl releasing protein 1)
- RAET1E (retinoic acid early transcript 1E)
- ULBP2 (UL16 binding protein 2)
- IL12A (interleukin 12A)
- NECTIN2 (nectin cell adhesion molecule 2)
- XCL1 (X-C motif chemokine ligand 1)
- ULBP3 (UL16 binding protein 3)
- CADM1 (cell adhesion molecule 1)
- CD1B (CD1b molecule)
- KLRK1 (killer cell lectin like receptor K1)
- HLA-G (major histocompatibility complex, class I, G)
- HLA-DRB1 (major histocompatibility complex, class II, DR beta 1)
- IL23A (interleukin 23 subunit alpha)
- KLRD1 (killer cell lectin like receptor D1)
- CD1D (CD1d molecule)
- CD1E (CD1e molecule)
- MICA (MHC class I polypeptide-related sequence A)
- PVR (PVR cell adhesion molecule)
- HLA-E (major histocompatibility complex, class I, E)
- AP1G1 (adaptor related protein complex 1 subunit gamma 1)
- NOS2 (nitric oxide synthase 2)
- IL21 (interleukin 21)
- ULBP1 (UL16 binding protein 1)
- HLA-F (major histocompatibility complex, class I, F)
- KLRC4 (killer cell lectin like receptor C4)
